# placement

Organism: Homo sapiens
Source: Harmonizome dataset GeneRIF Biological Term Annotations
Set type: biological term
Association: gene-biological term associations from literature-supported statements describing functions of genes
Measurement: association by literature curation

Genes (16):
- ABCB1 (ATP binding cassette subfamily B member 1)
- ACE (angiotensin I converting enzyme)
- CIITA (class II major histocompatibility complex transactivator)
- CLK1 (CDC like kinase 1)
- CYP2C19 (cytochrome P450 family 2 subfamily C member 19)
- DRD4 (dopamine receptor D4)
- FABP1 (fatty acid binding protein 1)
- GBA1 (glucosylceramidase beta 1)
- GHR (growth hormone receptor)
- IL1B (interleukin 1 beta)
- IL6 (interleukin 6)
- ITGA3 (integrin subunit alpha 3)
- SNCA (synuclein alpha)
- SRPK1 (SRSF protein kinase 1)
- SRSF1 (serine and arginine rich splicing factor 1)
- VEGFA (vascular endothelial growth factor A)
